Relations of Homo sapiens PTPRE in curated interaction databases, through Pathway Commons

PTPRE interacts with ABI2 (IntAct/BioGRID) [PMID 27880917]; ATP5PO (BioGRID) [PMID 27432908]; ATP6V0C (IntAct/BioGRID) [PMID 28514442]; BAIAP2 (IntAct/BioGRID) [PMID 27880917]; BZW2 (IntAct/BioGRID) [PMID 27880917]; CANX (IntAct/BioGRID) [PMID 27432908, 28330616]; CERS2 (BioGRID) [PMID 27432908]; CERS3 (BioGRID) [PMID 27432908]; CORO1C (BioGRID) [PMID 28330616]; CPVL (IntAct/BioGRID) [PMID 27880917]; CSE1L (IntAct/BioGRID) [PMID 27432908, 27880917]; CYFIP2 (IntAct/BioGRID) [PMID 27880917]; DLG1 (IntAct/BioGRID) [PMID 27880917]; DPF2 (BioGRID) [PMID 28533407]; EFR3A (IntAct/BioGRID) [PMID 27880917]; EGFR (IntAct) [PMID 31980649]; FYN (IntAct/HPRD) [PMID 14980517]; GANAB (BioGRID) [PMID 27432908]; GDNF (BioGRID) [PMID 28330616]; GRB2 (IntAct/BioGRID/HPRD) [PMID 10490839, 27880917, 28330616, 33961781]; HNF4A (BIND) [PMID 14988562]; HNRNPL (BioGRID) [PMID 28611215]; ILKAP (BioGRID) [PMID 28330616]; IPO5 (BioGRID) [PMID 27432908]; IPO7 (BioGRID) [PMID 27432908].
PTPRE interacts with IPO9 (BioGRID) [PMID 27432908]; KCNA5 (HPRD) [PMID 10921884]; KCNB1 (BioGRID/HPRD) [PMID 10921884, 12615930]; KIF1B (IntAct/BioGRID) [PMID 28330616]; MAPK1 (BioGRID/HPRD) [PMID 12754301]; MAPK3 (BioGRID/HPRD) [PMID 12754301]; NLRP12 (IntAct) [PMID 32226298]; PCMT1 (BioGRID) [PMID 28330616]; PDGFRB (IntAct) [PMID 19167335]; PGRMC1 (BioGRID) [PMID 27432908]; PRKCSH (BioGRID) [PMID 27432908]; PTP4A1 (BioGRID) [PMID 27432908]; PTPRA (IntAct/BioGRID) [PMID 27432908, 27880917, 28330616, 28514442, 32062451, 33961781]; PTPRD (HPRD) [PMID 12376545]; PTPRS (HPRD) [PMID 12376545]; RPA1 (BioGRID) [PMID 28330616]; SAAL1 (IntAct/BioGRID) [PMID 27432908, 27880917]; SARAF (BioGRID) [PMID 33961781]; SEC61A2 (BioGRID) [PMID 27432908]; SEL1L (BioGRID) [PMID 27432908]; SRC (HPRD) [PMID 15845350]; ST13P4 (IntAct/BioGRID) [PMID 28330616]; STATH (IntAct/BioGRID) [PMID 28330616]; TMC1 (IntAct/BioGRID) [PMID 28330616]; TNPO1 (BioGRID) [PMID 27432908].
PTPRE interacts with TNPO2 (BioGRID) [PMID 27432908]; TNPO3 (BioGRID) [PMID 27432908]; TRIM67 (BioGRID) [PMID 36215168]; WASF1 (IntAct/BioGRID) [PMID 27880917]; XPO1 (IntAct/BioGRID) [PMID 27432908, 27880917]; XPO4 (IntAct/BioGRID) [PMID 27432908, 27880917]; XPOT (IntAct/BioGRID) [PMID 27880917]; YES1 (BioGRID/HPRD) [PMID 14980517, 33961781]; YIF1B (BioGRID) [PMID 27432908].